GO term: regulation of monoatomic anion transport
Species: Candidozyma auris
Database: Gene Ontology annotations
Description: Any process that modulates the frequency, rate or extent of the directed movement of anions, atoms or small molecules with a net negative charge into, out of or within a cell, or between cells, by means of some agent such as a transporter or pore.
Identifier: GO:0044070
Parent terms: is a regulation of monoatomic ion transport
Regulates: regulates monoatomic anion transport
Aspect: biological process
Evidence codes: IEA electronic annotation

Genes annotated directly (1):
- CJI97_005222: acts upstream of or within, IEA
